# mesothoracic tergotrochanter muscle cell

Organism: Drosophila melanogaster
Source: FlyBase phenotype annotations (phenotypic class, or the anatomical structure affected)

Any muscle cell (FBbt:00005074) that is part of some mesothoracic tergotrochanter muscle (FBbt:00058925).

Genes whose perturbation gives this phenotype (21):
- amx (almondex): amx<ΔCDS> PMID:34905536
- ben (bendless): ben<P2> PMID:8320599; ben<1> PMID:8320599; ben<1> PMID:8182464
- br (broad): br<rbp-1> PMID:9013928; br<rbp-5> PMID:9013928; br<rbp-5> PMID:10547365; 1 more
- Cf2 (Chorion factor 2): Cf2<KG05342> PMID:18448314; Cf2<KG08941> PMID:18448314
- cv (crossveinless): cv<43> PMID:19244280; cv<1> PMID:19244280
- dpp (decapentaplegic): dpp<10638> PMID:19244280
- drpr (draper): drpr<Δ5> PMID:25111228
- flw (flapwing): flw<6> PMID:10712908
- HDAC6 (Histone deacetylase 6): HDAC6<KO> (progressive) PMID:28966044
- Lsd-1 (Lipid storage droplet-1): Lsd1<38> (progressive) PMID:28966044
- Lsd-2 (Lipid storage droplet-2): Lsd2<KG00149> PMID:28966044
- Mef2 (Myocyte enhancer factor 2): Mef2<P544> PMID:16325168
- Mhc (Myosin heavy chain): Mhc<ifm(2)RU2-11>; Mhc<5> PMID:18820447; Mhc<ifm(2)RU2-10>; 12 more
- shakB (shaking B): shakB<22> PMID:7892218; shakB<25> PMID:7892218; shakB<2> PMID:7892218; 6 more
- stmA (stambha A): stmA<1> PMID:16510714
- twi (twist): twi<RY50> (heat sensitive) PMID:9450935; twi<v50> PMID:9450935; twi<1> PMID:16325168
- Ubx (Ultrabithorax): Ubx<pbx-1> PMID:8099046; Ubx<abx-1> PMID:8099046; Ubx<bx-3> PMID:8099046
- up (upheld): up<1> PMID:18820447; up<CD70> PMID:32024695; up<1> PMID:410901; 1 more
- VAChT (Vesicular acetylcholine transporter): VAChT<2> PMID:10640324; VAChT<1> PMID:10640324
- wap (wings apart): wap<9> PMID:24026097; wap<2> PMID:24026097
- wupA (wings up A): wupA<fliH> (cold sensitive) PMID:25747460; wupA<hdp-3> PMID:7680094; wupA<hdp-2> PMID:410901; 8 more

Identifier: FBbt:00003404
Synonyms: jump muscle cell; muscle cell of extracoxal depressor of trochanter; muscle cell of mesothoracic extracoxal trochanter depressor muscle 66; muscle cell of tergal depressor of the trochanter; muscle cell of tergal depressor of trochanter; TDM cell
Parent terms: is a extracoxal trochanter depressor muscle cell; is a indirect flight muscle cell; is a mesothoracic depressor muscle cell; is a muscle cell of flight control muscle; part of mesothoracic tergotrochanter muscle
